Compound: PD182997
Species: Homo sapiens
Database: Probes & Drugs

Targets (11):
- HDAC1 (histone deacetylase 1): biochemical pActivity 4.96
- HDAC10 (histone deacetylase 10): biochemical pActivity 4.96
- HDAC11 (histone deacetylase 11): biochemical pActivity 4.96
- HDAC2 (histone deacetylase 2): biochemical pActivity 4.96
- HDAC3 (histone deacetylase 3): biochemical pActivity 4.96
- HDAC4 (histone deacetylase 4): biochemical pActivity 4.96
- HDAC5 (histone deacetylase 5): biochemical pActivity 4.96
- HDAC6 (histone deacetylase 6): biochemical pActivity 4.96
- HDAC7 (histone deacetylase 7): biochemical pActivity 4.96
- HDAC8 (histone deacetylase 8): biochemical pActivity 4.96
- HDAC9 (histone deacetylase 9): biochemical pActivity 4.96
